Organism: Mus musculus
Source: Mouse Genome Informatics, Mammalian Phenotype annotations of single-gene genotypes

Genes whose perturbation gives this phenotype (7):
- Abca5 (ATP-binding cassette, sub-family A member 5): Abca5<tm1Akya>/Abca5<tm1Akya> PMID:15870284
- Fgf10 (fibroblast growth factor 10): Fgf10<tm1Ska>/Fgf10<tm1Ska> PMID:11062007
- Fgfr2 (fibroblast growth factor receptor 2): Fgfr2<tm3Dsn>/Fgfr2<tm3Dsn> PMID:11180951
- Foxe1 (forkhead box E1): Foxe1<tm1Rdl>/Foxe1<tm1Rdl> PMID:9697704
- Nkx2-1 (NK2 homeobox 1): Nkx2-1<tm1Shk>/Nkx2-1<tm1Shk> PMID:21345181; Nkx2-1<tm1Shk>/Nkx2-1<tm1Shk> PMID:8557195; Nkx2-1<tm2Rdl>/Nkx2-1<tm2Rdl> PMID:21345181; 1 more
- Pax3 (paired box 3): Pax3<Sp-1H>/Pax3<Sp-1H> PMID:2619088
- Pax8 (paired box 8): Pax8<tm1(cre)Mbu>/Pax8<tm1(cre)Mbu> PMID:12435636

Phenotype: absent thyroid gland
lack of the endocrine gland that is normally located in the front and to the sides of the upper part of the trachea and which secretes thyroid hormone and calcitonin
Identifier: MP:0005314
Synonyms: absence of thyroid gland
Parent terms: is a athyroidism
